Interstitial lung disease due to ABCA3 deficiency ORPHA:440402
Homo sapiens, Enrichr library Orphanet Augmented 2021

Set type: genes associated with a disease
Resource: http://www.orphadata.org/

Genes (101):
ABCA3, ATN1, SYT3, PACS2, KLC2, CSPG5, RASGEF1C, PALM, JPH3, APLP1, ACTL6B, LRRC4B, NDRG4, CACNG4, HAPLN2, KCNC1, TMEM151A, BSN, ANKRD13B, ADGRL1, CADM4, PDZD4, ADAM11, PRRC2B, MAPK8IP1,
DPYSL4, RGS11, ASPNAT, SLC25A23, SCAMP5, MPP2, SALL2, CELSR2, PPFIA3, GDF1, MAPK8IP2, BRSK2, GRIK3, HCN2, TTBK1, SLC22A17, GNAZ, CHD5, RAB6B, LINGO1, JAG2, PRRT2, FBXL16, ARHGEF25, FAM171A2,
SNAP91, NYAP1, ABCC8, RAB3A, TMEM59L, GABRD, TMEM179, SMIM10L2A, CASKIN1, KIF5A, ZNF358, NKAIN1, DBNDD1, GDI1, INPP5J, NLGN2, NPDC1, ABCA2, CPLX1, CERS1, SHC2, PDIA2, PODXL2, PRR36, HS6ST3,
BRSK1, EBF4, ADGRB2, NRSN2, KCNQ2, SEPTIN3, LONRF2, MAPT, GRIN1, CTXN1, RNF208, B4GALNT4, NPTXR, KIF1A, STXBP1, IFT140, HID1, ARVCF, GRIK5, SPTBN4, DIPK1B, ATP6V0E2, SCRT1, EEF1A2, RIMS4,
RAB11FIP3
